# CCDC17 (coiled-coil domain containing 17)

Organism: Homo sapiens
Source: ChEA3 tissue library, fibroblast
Content: genes co-expressed with the factor in samples of this tissue

Co-expressed genes (300):
RP11-448K10.1, RP11-344G13.2, YPEL4, SAP18P2, ST13P13, RPL15P4, AC026271.5, GPR151, C19orf67, TBC1D10C, RXFP4, CIMAP1A, RP11-814E24.1, SLFNL1, SH3GL1P2, CHRNB2, FAM120A2P, MCCD1, OR52I1, UBE3AP2, WDR38, UBE2HP1, MTND4P14, ANKRD60, AC011999.1,
RNF225, INSM2, CTRB1, ANKRD20A18P, RAD21L1, SNX32, NRBF2P3, SAXO1, UBIAD1, LDHAL6EP, RP11-446H18.1, MTND5P12, LENEP, ABCB5, MAP3K12, SMLR1, AC009120.8, RP11-289I10.2, BEST1, RP11-269G24.8, C20orf204, CEP95, CYP51A1P2, ABC13-47656900H15.1, SCUBE2,
APC2, AC012362.3, CFAP276, ZNF385B, CFLAR, ATG12P2, NDUFB4P10, RP11-192H23.4, PLEKHN1, OR2A15P, RP11-30L15.4, RASGEF1B, CTD-3018O17.6, C15orf40, FHP1, TAF1D, RASEF, RP3-369A17.6, RP11-386M24.4, IL32, SAMD11P1, RP11-328C8.2, CHD2, NEK8, NECAP1P2,
NOP56, DDX11L8, KRT8P29, FSD2, OAZ3, AMDHD1, ING5, NPIPB5, LPAR4, RP11-346C16.2, METTL21A, RP11-848G14.5, RP11-129B9.1, MED9, EIF4A2, RBM14-RBM4, GADD45B, HSPE1P21, RP11-193H5.8, METTL21C, CCDC125, PPP1R26P1, MNMIP1, CSKMT, WTIP,
H1-9P, RP11-98J23.1, RP11-253M7.3, AC024162.2, BANF1P1, TMEM238, EIF5AP3, ANGPT4, ATP6V0E1P1, OPN1MW, CD80, ACTBP1, ADAMTSL3, NPM1P14, CFAP54, SUGT1P2, MORC4, TYRO3P, AKIRIN2P1, FAM241A, RP11-1223D19.2, WNT4, BBS5, CYP3A5, RP5-1147A1.2,
RP11-239C9.1, RBM33, VMP1, AGKP1, SULT1B1, MLH3, KRT18P57, MTND5P2, IFIT1P1, RP11-644F5.10, ZNF8-ERVK3-1, RPL18P10, TBC1D8B, GBX1, RP5-837I24.1, NOPCHAP1, RPSAP13, LNP1, GNL3, BRD2, CLK3, DPY19L2P2, HPS4, EFHC1, NDUFS7,
TPST2P1, SZT2, PUS1, TMEM45A, FTO, DDX39B, RP11-40B20.1, GNRHR2, ABHD17AP3, RP4-756H11.4, CICP16, RP13-210D15.9, OR7E100P, RP11-174O3.3, KIAA1328, CCDC85C, NEDD4, MEPE, DPRXP1, TMEM212, ST3GAL2, DNM1P38, FRS2, QRFP, RP11-90D4.4,
RP11-505K9.3, GPR179, CLN5, BLOC1S6, WBP1, AC004980.7, DCST2, MIPOL1, CPT2, PARP15, MEGF11, TMPRSS6, RP11-546B8.6, ASIC3, ASB3, PDCD5P1, MTND4P12, KDM5A, ACTBP8, RP11-323I15.3, RP11-701H24.9, RP11-10O17.1, MESP2, KPNA5, CYSLTR1,
GOSR1, DBF4B, FAM228B, ZNF264, RP11-277I20.3, CALR3, ACAP1, MT-ND5, RP11-307L3.2, RPSAP44, DENND3, CHST8, NANOS1, GOLGA8K, USH2A, AC114973.1, REL, RP11-823P9.3, KLF7, HOXA2, CDC42EP3P1, DNM1P51, FRK, TPMTP2, CRIPTOP6,
FAM204CP, LTB, LIMD1, DHH, SLC38A9, PFN1P2, MARCKSL1P1, RPS27P22, MTCYBP18, PCNX4, HLA-V, MTCO2P19, C2CD3, CALML4, RUNX1, HLA-DQA1, OR55B1P, C19orf48P, NRG4, KLC1, MTUS2, TRO, ADAM21, PRELID1P3, AF131216.1,
ID1, RINL, WDPCP, ZNF263, RPL23A, MLYCD, CNKSR3, NUTM2B, DRC9, RP11-567G24.1, C10orf55, CTB-75G16.1, MORN4, TFAP2A, RPAP2, SFT2D2, INTS4P2, CEP295, TMEM45B, CYTH2, SPPL2B, ORC6, GGCX, AC012314.19, MIDN,
AVIL, CYP27B1, TTC34, ZNF717, CSNK1D, SYNRG, SNHG32, SOWAHC, UBE2L2, ABI2, FSIP2, RP11-17E4.1, ATP9B, TRA2B, ORC4, ASTN2, ZNF746, DNHD1, KYNU, UBE2V1P5, RP11-109N23.1, C4orf36, UQCRHP3, RP11-440G2.2, COX6CP13
